GO term: bundle of His cell to Purkinje myocyte communication by electrical coupling
Species: Macaca mulatta
Database: Gene Ontology annotations
Description: The process that mediates signaling interactions between a bundle of His cardiac muscle cell and a Purkinje myocyte by transfer of current between their adjacent cytoplasms via intercellular protein channels.
Identifier: GO:0086054
Synonyms: bundle of His cardiac muscle cell to Purkinje myocyte communication by electrical coupling
Parent terms: is a cell communication by electrical coupling involved in cardiac conduction; is a bundle of His cell to Purkinje myocyte communication
Aspect: biological process
Evidence codes: IEA electronic annotation

Genes annotated directly (1):
- GJA5 (gap junction protein alpha 5): involved in, IEA
